# regulation of endodeoxyribonuclease activity

Organism: Homo sapiens
Source: Gene Ontology annotations
Aspect: biological process
Evidence codes: IMP mutant phenotype

Any process that modulates the frequency, rate or extent of endodeoxyribonuclease activity, the hydrolysis of ester linkages within deoxyribonucleic acid by creating internal breaks.

Genes annotated directly (1):
- SIRT1 (sirtuin 1): involved in, IMP PMID:19934257

Further genes annotated to more specific terms (1):
- AKT1 (AKT serine/threonine kinase 1)

Identifier: GO:0032071
Parent terms: is a regulation of catalytic activity
Child terms with annotated genes: positive regulation of endodeoxyribonuclease activity (1)
